alopecia areata
Homo sapiens, Alliance of Genome Resources disease annotations

An autoimmune disease resulting in the loss of hair on the scalp and elsewhere on the body initially causing bald spots.

Identifier: DOID:986
Synonyms: alopecia circumscripta; circumscribed alopecia
Parent terms: is a autoimmune disease of skin and connective tissue; is a alopecia
Evidence codes: IAGP association of genotype and phenotype; IDA direct assay; IEA electronic annotation; IEP expression pattern

Associated genes (20):
- CCHCR1 (coiled-coil alpha-helical rod protein 1): implicated via orthology, IEA based on Cchcr1 (Mmu)
- CTLA4 (cytotoxic T-lymphocyte associated protein 4): implicated, IAGP PMID:23567921
- DNMT1 (DNA methyltransferase 1): marker, IEP PMID:21936853
- EHMT2 (euchromatic histone lysine methyltransferase 2): marker, IEP PMID:21936853
- HDAC1 (histone deacetylase 1): marker, IEP PMID:21936853
- HDAC2 (histone deacetylase 2): marker, IEP PMID:21936853
- HDAC7 (histone deacetylase 7): marker, IEP PMID:21936853
- HLA-DQA1 (major histocompatibility complex, class II, DQ alpha 1): implicated, IAGP PMID:16231148
- HLA-DQB1 (major histocompatibility complex, class II, DQ beta 1): implicated, IAGP PMID:16231148
- IL18 (interleukin 18): implicated, IAGP PMID:24446726
- IL1RN (interleukin 1 receptor antagonist): implicated, IAGP PMID:8077705
- IL2 (interleukin 2): implicated, IDA PMID:3261574
- KDM1A (lysine demethylase 1A): marker, IEP PMID:21936853
- KDM4A (lysine demethylase 4A): marker, IEP PMID:21936853
- KDM4B (lysine demethylase 4B): marker, IEP PMID:21936853
- KDM4C (lysine demethylase 4C): marker, IEP PMID:21936853
- KDM5A (lysine demethylase 5A): marker, IEP PMID:21936853
- MX1 (MX dynamin like GTPase 1): implicated, IAGP PMID:10942113
- NOTCH4 (notch receptor 4): implicated, IAGP PMID:12589427
- PTPN22 (protein tyrosine phosphatase non-receptor type 22): implicated, IAGP PMID:16829308
